NKX3-2 (NK3 homeobox 2)
Homo sapiens, ChEA3 tissue library, brain

Content: genes co-expressed with the factor in samples of this tissue

Co-expressed genes (300):
NIPA2P5, SPDYE7P, RP11-5P22.1, U91328.2, MTND2P16, SDAD1P2, RAB20, RP11-388B24.4, AC083863.5, MAP3K14, TFAMP1, TRPC4AP, TWIST1, PRMT2IP, MESP2, RP11-844P9.2, OR13I1P, ADRA2C, RPL23AP59, CHKB-CPT1B, MED26, RP11-56B16.2, TUBB6, OFCC1, SEC61A1,
RP11-824M15.3, SLC4A2, GANAB, NIPA2, CNTNAP3P1, PXDC1, AD000671.6, HSPB1P1, P4HB, NIBAN2, MYF5, LOXL1, AC079922.2, SLC71A2, MMP2, ADGRE5, CALR, BRD7P2, SPHK1, HOXD11, VIM, JUN, STPG4, SURF4, TGFB1,
PFN1, TMPRSS15, RP11-313E4.1, TCIRG1, RP11-346D6.4, SERPINA6, EIF4G1, GGT8P, FXYD5, COL6A3, CAVIN3, GNB2, S100A6, SH3BGRL3, HMGB1P11, SERPINH1, ITGB3, CD276, DCTD, AC073621.2, FOXL1, NUFIP1P1, PDIA4, MSN, POGLUT3,
IGFBP6, HLA-B, TRBV7-3, FLNA, LGALS1, GNAI2, ITGA3, PHF13, RPN1, SMTN, ITGA5, WDR1, MGAT4B, TMEM120A, COL6A2, PKM, CLIC1, RHOC, MCRIP2, TPM4, IRAK1, PDIA3, TRIM28, PRRX1, HGF,
PCOLCE, LOXL2, CTB-60B18.22, IGF2R, RPS10P5, NT5E, GNS, HYI, TAGLN2, LMF2, FKBP10, RAC2, STEAP3, AKR1C7P, SLC39A1, TBX2, RAVER1, TIMP1, PADI3, NUP62CL, ZFAND3, PPIB, PLP2, LRRC59, CHST7,
TRGV7, ARHGDIA, ECE1, LMNB2, COL6A1, HDGF, CAPN2, POFUT1, KIRREL1, SH2B3, ERGIC1, TSR1, KRT79, EHBP1L1, ACTN4, C1orf94, HOXD13, ANXA1, CHPF2, GNG12, TLN1, MLEC, GALNT2, NDST1, PGD,
CGB8, PRKCSH, AKT1, ERCC2, NT5DC2, PCNX3, FLNC, CD151, FADS2, ASPH, LYPD1, ARL13B, VCP, UBE2M, THEM6, TSSK5P, MYOF, DAG1, HDLBP, SRPX, S100A16, FOSL1, RALY, KDELR2, SSC5D,
CAVIN1, PHC2, EMP1, APCDD1L, TMSB10, PSMD3, RNF32, MXRA8, LASP1, RGS3, CD163L1, H3C7, CLIC4, RP11-163E9.2, ABL1, NAMPTP1, S100A3, HEXB, KRTAP16-1, EIF4A1, ADGRF4, PIEZO1, CAV1, DDX43P3, XRCC3,
HNRNPL, GJD3, LLGL1, GFPT2, SHC1, TCF19, LAMC1, POLD1, CD109, PPP1R14B, ADAMTS12, B4GALT4, COPZ2, PDGFRB, EIF3B, TUBB4B, MEX3B, COL5A2, COQ9, THAP10, SND1, VEGFA, MMP14, ARSI, PLOD1,
COL7A1, BMP1, CALU, MMRN1, SF3A2, PDLIM7, GNA12, CNOT12, TIPRL, KCNN4, ANKRD52, VCL, SBNO2, TTYH3, AC013461.1, BRMS1, RP11-1K3.1, SELENON, SCARF2, RAB1B, MRC2, MSC, TGFBI, MCL1, LMBR1,
ITGB1, SDR42E1P3, HNRNPK, TYMP, CHCHD2, OGG1, NECTIN2, ZP1, PLXNB2, PLOD2, WNT5A, MYL6, MYH9, TMEM158, ITPR3, AC004231.7, HLA-A, KHSRP, CRTAP, CD63, RP11-153F5.3, ESYT1, PTBP1, RAB5C, MYL9,
CD2BP2, CD68, OLFML2B, PSMD2, LAMB1, CHFR, RP11-299H22.3, B3GALT6, MVP, TRAM2, RP11-350J20.9, S100A11, TMSB4X, RBMS1, RAB34, HOXD10, PNLIPRP3, CCL24, MAGED1, TMCO4, P4HA2, TNFRSF12A, RAB7A, SSMEM1, FBN1
